Therapeutic Target Database, discontinued target

Drugs by highest clinical status
Discontinued in Phase 2: Trombodipine (modulator)

Synonyms: Cyclin D1/E2F pathway signalling
Target: Cyclin D1/E2F pathway (CCND1/E2F pathway)
